microRNA set: CDCA2
Species: Homo sapiens
Database: miEAA, miRTarBase mature

microRNAs (6):
hsa-miR-18a-3p hsa-miR-5586-5p hsa-miR-3613-3p hsa-miR-5688 hsa-miR-495-3p hsa-miR-193b-3p
